Organism: Homo sapiens
Source: Enrichr library CellMarker Augmented 2021
Set type: marker genes of a cell type
Resource: http://biocc.hrbmu.edu.cn/CellMarker/

Genes (100):
ACAP1, ARHGAP30, ARHGAP9, BIN2, BTLA, CCR7, CD19, CD2, CD247, CD27, CD28, CD37, CD3D, CD3E, CD40LG, CD48, CD5, CD52, CD6, CD79A, CD79B, CEACAM21, CXCR3, CYTIP, DOK2,
FCMR, FCRL3, GNLY, GPR174, GRAP2, GZMA, GZMB, GZMH, GZMK, ICOS, IGHD, IGHM, IGHV1OR15-1, IL16, IL2RB, IL2RG, ITGAL, ITGB7, JAK3, JAML, KLRB1, LCK, LTA, LTB, LY9,
MAP4K1, MS4A1, NCF1B, NCR3, NKG7, NLRC3, P2RY10, P2RY8, PRF1, PSTPIP1, PTPRCAP, PYHIN1, RASAL3, RHOH, S1PR4, SASH3, SELL, SH2D1A, SIRPG, SIT1, SLAMF1, SLAMF6, SNX20, STAP1, TAGAP,
TBC1D10C, TBX21, TIGIT, TRAC, TRAF3IP3, TRAT1, TRAV12-2, TRAV12-3, TRAV13-1, TRAV14DV4, TRAV4, TRAV8-6, TRAV9-2, TRBC1, TRBV19, TRBV2, TRBV29-1, TRBV5-1, TRBV6-5, TRBV7-2, TRBV7-9, TRDC, UBASH3A, ZAP70, ZNF831

Gene set: Natural Memory B cell:Undefined
